AP-2 adaptor complex
Bos taurus, Gene Ontology annotations

A heterotetrameric AP-type membrane coat adaptor complex that consists of alpha, beta2, mu2 and sigma2 subunits, and links clathrin to the membrane surface of a vesicle, and the cargo receptors during receptor/clathrin mediated endocytosis. Vesicles with AP-2-containing coats are normally found primarily near the plasma membrane, on endocytic vesicles. In at least humans, the AP-2 complex can be heterogeneric due to the existence of multiple subunit isoforms encoded by different alpha genes (alphaA and alphaC).

Identifier: GO:0030122
Synonyms: HA2; HA2 clathrin adaptor
Parent terms: is a clathrin adaptor complex; is a plasma membrane protein complex; part of clathrin coat of endocytic vesicle; part of clathrin coat of coated pit
Aspect: cellular component
Evidence codes: IBA biological aspect of ancestor; IDA direct assay; IEA electronic annotation

Genes annotated directly (8):
- SLC18A3 (solute carrier family 18 member A3): part of, IBA
- AP2M1 (adaptor related protein complex 2 subunit mu 1): part of, IBA; IEA
- AP2B1 (adaptor related protein complex 2 subunit beta 1): part of, IBA; IEA
- AP2S1 (adaptor related protein complex 2 subunit sigma 1): part of, IEA
- TBC1D5 (TBC1 domain family member 5): colocalizes with, IEA
- STON1 (stonin 1): part of, IBA
- EPS15 (epidermal growth factor receptor pathway substrate 15): part of, IEA
- AP2A2 (adaptor related protein complex 2 subunit alpha 2): part of, IDA PMID:10428863; IEA; IBA
